embryonic abdominal ventral sensory organ precursor cluster group
Drosophila melanogaster, Alliance of Genome Resources curated wild-type expression

Any embryonic ventral sensory organ precursor cluster group (FBbt:00059198) that is part of some abdominal segment (FBbt:00000021).

Identifier: FBbt:00001220
Parent terms: is a embryonic ventral sensory organ precursor cluster group; part of embryonic abdominal segment

Genes expressed here (1):
- ham (hamlet): (embryonic stage 13, RNA in situ) PMID:12193790; (embryonic stage 13, immunohistochemistry) PMID:12193790
